sinoatrial node development
Gallus gallus, Gene Ontology annotations

The process whose specific outcome is the progression of the sinoatrial (SA) node over time, from its formation to the mature structure. The SA node is part of the cardiac conduction system that controls the timing of heart muscle contraction. It relays electrical signals to the AV node.

Identifier: GO:0003163
Synonyms: SA node development; SAN development
Parent terms: is a atrial cardiac muscle tissue development; part of cardiac conduction system development
Child terms with annotated genes: sinoatrial node cell differentiation (3)
Aspect: biological process
Evidence codes: IEA electronic annotation

Genes annotated directly (2):
- GATA6 (GATA binding protein 6): involved in, IEA
- TBX5 (T-box 5): involved in, IEA

Further genes annotated to more specific terms (3):
- TBX3 (T-box transcription factor 3)
- ISL1 (ISL LIM homeobox 1)
- TBX18 (T-box transcription factor 18)
